cerebrofaciothoracic dysplasia
Homo sapiens, GenCC gene-disease validity submissions

Identifier: MONDO:0008952

Genes (1):
- TMCO1 (transmembrane and coiled-coil domains 1): moderate (autosomal recessive, Ambry Genetics); definitive (autosomal recessive, Illumina) PMID:23320496 PMID:24194475; strong (autosomal recessive, Laboratory for Molecular Medicine); supportive (autosomal recessive, Orphanet) PMID:24194475
